Organism: Macaca mulatta
Source: Gene Ontology annotations
Aspect: biological process
Evidence codes: IEA electronic annotation

Genes annotated directly: involved in, IEA (4):
DUSP15, OPALIN, SLC45A3, TNFRSF21

Further genes annotated to more specific terms (11):
DAAM2, HES1, HES5, MDK, NOTCH1, PTN, QKI, TENM4, TMEM98, TNFRSF1B, ZNF365

GO term: regulation of oligodendrocyte differentiation
Any process that modulates the frequency, rate or extent of oligodendrocyte differentiation.
Identifier: GO:0048713
Parent terms: is a regulation of glial cell differentiation
Regulates: regulates oligodendrocyte differentiation
Child terms with annotated genes: positive regulation of oligodendrocyte differentiation (6); negative regulation of oligodendrocyte differentiation (5)
